Compounds and their targets, Probes & Drugs
Organism: Homo sapiens

PD142463: MAP2K1 (cellular pActivity 5.0)
PD142478: MAP2K1 (cellular pActivity 5.0)
PD142480: MAP2K1 (cellular pActivity 5.0)
MCP110: MAP2K1 (cellular pActivity 5.05); RAF1 (cellular pActivity 5.05)
PD142472: MAP2K1 (cellular pActivity 5.2)
PD142471: MAP2K1 (cellular pActivity 5.3)
PD142484: MAP2K1 (cellular pActivity 5.3)
PD142473: MAP2K1 (cellular pActivity 5.4)
PD142482: MAP2K1 (cellular pActivity 5.9)
PD142460: MAP2K1 (cellular pActivity 6.0)
PD142462: MAP2K1 (cellular pActivity 6.0)
PD216124: MAP2K1 (cellular pActivity 6.04); MAP2K2 (cellular pActivity 6.7)
PD142461: MAP2K1 (cellular pActivity 6.1)
PD142457: MAP2K1 (cellular pActivity 6.2)
PD142458: MAP2K1 (cellular pActivity 6.2)
PD142459: MAP2K1 (cellular pActivity 6.2)
PD142467: MAP2K1 (cellular pActivity 6.2)
PD142469: MAP2K1 (cellular pActivity 6.2)
PD142470: MAP2K1 (cellular pActivity 6.2)
PD142476: MAP2K1 (cellular pActivity 6.2)
PD142464: MAP2K1 (cellular pActivity 6.5)
PD142468: MAP2K1 (cellular pActivity 6.5)
PD142474: MAP2K1 (cellular pActivity 6.6)
PD142455: MAP2K1 (cellular pActivity 6.7)
PD142465: MAP2K1 (cellular pActivity 6.7)
PD142486: MAP2K1 (cellular pActivity 6.8)
PD142466: MAP2K1 (cellular pActivity 6.9)
PD142456: MAP2K1 (cellular pActivity 7.0)
PD138262: MAP2K1 (covalent; biochemical pActivity 5.32); MAP3K7 (covalent; biochemical pActivity 5.79)
PD138571: MAP2K1 (covalent; biochemical pActivity 5.35); MAP3K7 (covalent; biochemical pActivity 6.02)
PD134626: MAP2K1 (covalent; biochemical pActivity 5.61); MAP3K7 (covalent; biochemical pActivity 7.08)
PD134627: MAP2K1 (covalent; biochemical pActivity 5.79); MAP3K7 (covalent; biochemical pActivity 7.04); MAPK1 (biochemical pActivity 5.04)
PD138572: MAP2K1 (covalent; biochemical pActivity 7.59); MAP3K7 (covalent; biochemical pActivity 8.15); MAPK1 (biochemical pActivity 6.62)
PD138576: MAP2K1 (covalent; biochemical pActivity 7.8); MAP3K7 (inhibitor; covalent; biochemical pActivity 8.48); MAPK1 (biochemical pActivity 6.56)
PD138261: MAP2K1 (covalent; biochemical pActivity 7.96); MAP3K7 (covalent; biochemical pActivity 8.49); MAPK1 (biochemical pActivity 6.13)
GSK223810A: MAP2K1 (inhibitor; biochemical pActivity 5.64); RET (inhibitor; biochemical pActivity 5.99); MAPK11 (inhibitor; biochemical pActivity 5.81)
MS432: MAP2K1 (inhibitor; biochemical pActivity 5.82; cellular pActivity 7.51); MAP2K2 (inhibitor; biochemical pActivity 6.23; cellular pActivity 7.86)
nedometinib: MAP2K1 (inhibitor; biochemical pActivity 6.61)
MEK inhibitor I: MAP2K1 (inhibitor; biochemical pActivity 7.92); MAP2K4 (inhibitor; biochemical pActivity 6.0); MAP2K3 (inhibitor; biochemical pActivity 6.0)
zapnometinib: MAP2K1 (inhibitor; biochemical pActivity 8.24)
